myosin filament organization
Danio rerio, FishEnrichr library Phenotype GeneRIF

Set type: genes linked to the term through PubMed papers that mention both

Genes (12):
myo1b, naca, septin7b, myo1ea, smyd1b, smyhc1, 192346, ttn.2, myo1cb, myo18aa, hspb11, hsp90aa1.1
